# negative regulation of endothelial cell apoptotic process

Organism: Sus scrofa
Source: Gene Ontology annotations
Aspect: biological process
Evidence codes: IEA electronic annotation; IMP mutant phenotype

Any process that stops, prevents or reduces the frequency, rate or extent of endothelial cell apoptotic process.

Genes annotated directly (2):
- IL4 (interleukin 4): involved in, IMP PMID:16034134; IEA
- IL13 (interleukin 13): involved in, IMP PMID:16034134; IEA

Genes annotated directly: involved in, IEA (13):
FGG, GAS6, GATA3, ICAM1, IL10, KDR, NFE2L2, PAK4, RAMP2, SCG2, SERPINE1, TNFAIP3, TNIP2

Identifier: GO:2000352
Synonyms: negative regulation of apoptosis of endothelial cells; negative regulation of endothelial cell programmed cell death by apoptosis; negative regulation of killing of endothelial cells; negative regulation of programmed cell death of endothelial cells by apoptosis; negative regulation of programmed cell death, endothelial cells
Parent terms: is a negative regulation of apoptotic process; is a regulation of endothelial cell apoptotic process
Regulates: negatively regulates endothelial cell apoptotic process
